ORC1 (origin recognition complex subunit 1) (part 1 of 2)
Homo sapiens, GTRD 20.06

Method: at least one ChIP-seq meta-cluster of the factor in the promoter, -1000 to +100 bp from the transcription start site

Bound genes (5030):
A2M-AS1, A2ML1, AAAS, AACS, AADAT, AAGAB, AAMDC, AANAT, AAR2, AARS1, AASDH, AATF, ABCA17P, ABCA3, ABCA7, ABCB9, ABCC3, ABCD1, ABCF2, ABHD11, ABHD16A, ABHD17A, ABHD2, ABHD6, ABI1,
ABLIM1, ABLIM2, ABR, ABTB1, AC001226.1, AC002550.1, AC003102.1, AC004156.1, AC004241.4, AC004494.1, AC004803.1, AC004895.1, AC005324.5, AC005332.1, AC005523.1, AC005546.1, AC005614.1, AC005759.1, AC006213.2, AC006449.6, AC007834.1, AC007881.3, AC008406.3, AC008443.4, AC008572.1,
AC008635.1, AC008734.2, AC008735.2, AC008738.3, AC008763.1, AC008869.1, AC008897.2, AC009118.2, AC009154.1, AC009163.7, AC009283.1, AC009309.1, AC009720.1, AC009961.1, AC010198.1, AC010271.2, AC010463.2, AC010504.1, AC010547.2, AC010997.3, AC010997.5, AC011495.2, AC011498.1, AC011939.3, AC012170.3,
AC012313.9, AC012404.2, AC013565.3, AC015813.1, AC015849.2, AC016716.2, AC016738.1, AC016773.1, AC018521.2, AC020659.2, AC020891.1, AC020934.2, AC022098.4, AC022182.1, AC022613.2, AC022726.1, AC022784.2, AC022915.3, AC023509.3, AC023790.2, AC025262.1, AC026191.1, AC026202.2, AC026458.2, AC026471.1,
AC026495.1, AC027031.2, AC027307.1, AC034223.2, AC048341.2, AC051619.4, AC061709.2, AC068205.2, AC068473.5, AC069185.1, AC069213.1, AC073842.2, AC073957.1, AC079305.3, AC079447.1, AC080013.4, AC080013.5, AC080013.6, AC084125.1, AC087388.1, AC087623.2, AC090115.1, AC090607.5, AC090844.2, AC091564.6,
AC091965.1, AC092117.1, AC092542.1, AC093503.1, AC097358.2, AC097381.3, AC099524.1, AC099676.1, AC100835.1, AC104129.1, AC104184.1, AC104187.1, AC105275.2, AC105924.1, AC105935.1, AC106820.4, AC107021.1, AC108142.1, AC108449.1, AC108693.2, AC110285.6, AC112220.2, AC114271.1, AC115618.1, AC116312.1,
AC117383.1, AC117394.2, AC118553.1, AC118653.1, AC118755.2, AC120498.10, AC121338.2, AC122710.2, AC126763.1, AC126773.6, AC127002.2, AC127496.2, AC127522.1, AC131212.1, AC131391.1, AC132872.2, AC134682.1, AC135048.3, AC135371.1, AC139149.1, AC144450.1, AC144831.1, AC145207.1, AC145285.3, AC145285.6,
AC147067.1, AC231533.1, AC233992.1, AC233992.3, AC245014.3, ACACA, ACAD11, ACAD8, ACADS, ACADSB, ACADVL, ACAN, ACAP3, ACD, ACE, ACLY, ACOT1, ACOT13, ACOT8, ACOT9, ACOX1, ACP2, ACP6, ACSBG1, ACSF3,
ACSL6, ACSS2, ACTA2, ACTB, ACTBP14, ACTE1P, ACTMAP, ACTR2, ACTR3C, ACTR5, ACVR1B, ACVR2B-AS1, ACY1, ACYP2, ADAMTS5, ADAMTSL5, ADAP2, ADAT2, ADCK5, ADCY9, ADD1, ADD3, ADGRE3, ADGRF3, ADGRG1,
ADGRG7, ADGRL1, ADGRL1-AS1, ADGRV1, ADHFE1, ADM5, ADO, ADPGK, ADPRHL1, ADPRM, ADRM1, ADSS2, AEN, AFF1, AFG3L2, AFMID, AGA, AGAP3, AGBL2, AGBL3, AGFG2, AGK, AGK-DT, AGL, AGO2,
AGO3, AGRN, AGTPBP1, AGXT2, AHCTF1, AHCY, AHCYL1, AHCYL2, AHNAK, AHRR, AHSA1, AIFM1, AIMP2, AJM1, AK2, AK7, AKAP10, AKAP13, AKAP17A, AKAP8, AKAP8L, AKIRIN1, AKR1A1, AKR7A2, AKT1,
AKT1S1, AKT2, AL031665.2, AL035420.3, AL049597.2, AL109811.4, AL109945.1, AL118558.3, AL133551.1, AL135905.1, AL137856.1, AL138831.1, AL138831.2, AL138966.2, AL139246.4, AL160313.1, AL161729.1, AL161747.2, AL161756.1, AL162171.1, AL162231.2, AL162724.1, AL353615.1, AL353708.3, AL353801.3,
AL354893.2, AL354919.1, AL355001.2, AL356441.1, AL358472.4, AL358473.1, AL358933.1, AL359710.1, AL359711.2, AL359878.1, AL365181.4, AL365436.2, AL391097.1, AL445248.1, AL450263.1, AL451007.2, AL451069.2, AL451085.1, AL513211.1, AL513320.1, AL583722.4, AL591895.1, AL606760.2, AL627171.1, AL645608.4,
AL645608.8, AL691432.2, AL713851.2, AL928654.2, ALDH18A1, ALDH3A2, ALDH3B2, ALDH4A1, ALDH7A1, ALDOA, ALG10B, ALG2, ALG3, ALKBH5, ALKBH7, ALOX12B, AMACR, AMER1, AMOT, AMPD2, AMPH, AMZ2, AMZ2P1, ANAPC13, ANAPC4,
ANAPC5, ANG, ANGEL1, ANGEL2, ANGPTL6, ANK2, ANKIB1, ANKMY1, ANKMY2, ANKRA2, ANKRD11, ANKRD12, ANKRD13A, ANKRD13C, ANKRD13C-DT, ANKRD16, ANKRD17, ANKRD2, ANKRD27, ANKRD35, ANKRD40, ANKRD42, ANKRD42-DT, ANKRD46, ANKRD52,
ANKRD62, ANKRD9, ANKZF1, ANO1, ANO10, ANO8, ANP32A, ANXA2R, ANXA2R-AS1, ANXA3, AOAH, AP000282.1, AP000347.2, AP001062.2, AP001107.3, AP001160.3, AP001178.1, AP001180.4, AP001970.1, AP002478.2, AP002768.1, AP003419.2, AP005137.2, AP005329.3, AP1S1,
AP2B1, AP2M1, AP2S1, AP3D1, AP3S1, AP3S2, AP4B1, AP4B1-AS1, AP5Z1, APBB3, APC, APEH, APH1B, APPBP2, APRT, APTR, AQP11, AQP7, AQR, ARAP1, ARF1, ARF3, ARF6, ARFGAP2, ARHGAP1,
ARHGAP17, ARHGAP21, ARHGAP26, ARHGAP27, ARHGAP28, ARHGAP29-AS1, ARHGAP45, ARHGDIA, ARHGEF10L, ARHGEF17, ARHGEF18, ARHGEF2, ARHGEF28, ARHGEF3, ARHGEF40, ARID4B, ARID5B, ARIH1, ARL1, ARL4C, ARL4D, ARL6, ARL6IP1, ARL6IP6, ARL8A,
ARMC10, ARMC5, ARNT, ARPC4, ARPC4-TTLL3, ARPC5L, ARRDC1, ARRDC1-AS1, ARRDC2, ARSJ, ARTN, ARV1, ASAH1, ASAH2B, ASAP3, ASB16-AS1, ASF1B, ASH1L, ASIC1, ASPH, ASPSCR1, ASS1, ASTN2, ASZ1, ATAD2,
ATAD3B, ATE1, ATF2, ATF7, ATF7-NPFF, ATF7IP, ATF7IP2, ATG101, ATG12, ATG13, ATG16L1, ATG16L2, ATG2A, ATG4B, ATG4D, ATG9A, ATL3, ATMIN, ATN1, ATOSB, ATP13A2, ATP13A3, ATP13A4, ATP1A1, ATP23,
ATP2A1, ATP5MC1, ATP5MC2, ATP5MC3, ATP5PD, ATP6AP2, ATP6V0A2, ATP6V0C, ATP6V0E2, ATP6V0E2-AS1, ATP6V1G1, ATP6V1G2, ATP6V1G2-DDX39B, ATP6V1H, ATP8A1, ATP8B4, ATPAF1, ATPSCKMT, ATR, ATRAID, ATXN1L, ATXN2L, AUH, AURKAIP1, AUTS2,
AXIN1, AXIN2, B3GALNT2, B3GALT9, B4GALNT3, B4GALT3, B4GALT7, B9D1, BAD, BAG2, BAIAP2, BAIAP2-DT, BAIAP2L1, BAIAP3, BANF1, BANP, BAP1, BAZ2A, BBLN, BBOF1, BBS1, BCAN-AS2, BCAP29, BCAP31, BCAS3,
BCAS4, BCAT2, BCCIP, BCKDHB, BCL10, BCL2L12, BCL3, BCL6, BCL9, BET1L, BHLHE22-AS1, BICC1, BICD1, BICRA, BICRA-AS2, BIRC5, BLCAP, BLTP1, BLTP3B, BLTP3B-DT, BLVRA, BLVRB, BMF, BMP6, BMS1,
BMS1P4, BMS1P4-AGAP5, BOD1, BOLA1, BOLA3, BORCS5, BORCS8, BPHL, BRAF, BRAT1, BRCC3, BRD3, BRD3OS, BRD8, BRD9, BRF2, BRICD5, BRIX1, BRMS1L, BSCL2, BTBD10, BTBD2, BTN3A3, BUB3, BUD31,
BX284668.6, BX323046.1, BZW1, BZW2, C10orf143, C10orf88, C10orf88B, C10orf95, C10orf95-AS1, C11orf24, C11orf68, C11orf98, C12orf43, C12orf57, C12orf60, C17orf100, C17orf114, C17orf67, C17orf75, C18orf15, C19orf44, C19orf48P, C1orf159, C1QTNF2, C1QTNF3,
C1QTNF6, C2, C2-AS1, C21orf58, C21orf91, C2CD2L, C2CD3, C2CD4C, C2orf15, C3, C3orf38, C3P1, C4orf33, C5orf22, C6orf120, C6orf62, C8G, C8orf33, C8orf44, C8orf58, C8orf82, C9orf163, C9orf43, C9orf72, C9orf78,
CA11, CA5B, CA5BP1, CAAP1, CAB39L, CABLES2, CACFD1, CACNA1A, CACTIN, CALCOCO1, CALCOCO2, CALD1, CALM3, CALML6, CALR, CALR3, CAMKK2, CAMKV, CAMLG, CAMSAP1, CAMSAP2, CAMTA1, CANT1, CANX, CAPN1,
CAPN10, CAPN15, CAPN5, CAPN8, CAPRIN2, CAPZB, CARD14, CARM1, CARMIL3, CARS2, CASKIN2, CASP2, CASP3, CASP9, CATSPER2P1, CATSPERG, CAV2, CAV2-DT, CBFA2T2, CBFA2T3, CBR3-AS1, CBR4, CBX3, CBX5, CBY1,
CC2D2B, CCAR2, CCDC106, CCDC107, CCDC112, CCDC12, CCDC124, CCDC137, CCDC142, CCDC159, CCDC174, CCDC177, CCDC183, CCDC191, CCDC198, CCDC40, CCDC47, CCDC57, CCDC59, CCDC6, CCDC71, CCDC71L, CCDC78, CCDC85C, CCDC86,
CCDC88A, CCDC88B, CCDC88C, CCDC9, CCDC90B, CCDC97, CCL17, CCM2, CCN1, CCN3, CCNB3, CCNC, CCNDBP1, CCNE1, CCNF, CCNJL, CCNK, CCNL1, CCNQ, CCP110, CCPG1, CCT5, CCT7, CCT8, CD101,
CD101-AS1, CD160, CD164, CD55, CD58, CD6, CD82, CD99, CDC20, CDC20-DT, CDC34, CDC37L1, CDC37L1-DT, CDC40, CDC42, CDC42EP4, CDC42SE1, CDC45, CDC5L, CDC6, CDCA3, CDCA7L, CDH15, CDH23, CDIPT,
CDIPTOSP, CDK12, CDK16, CDK19, CDK2AP2, CDK3, CDK5, CDK5RAP1, CDK6, CDK9, CDKL3, CDKN1A, CDKN2C, CDKN2D, CDKN3, CDON, CDS2, CDT1, CDV3, CDX4, CEBPA, CEBPA-DT, CEBPB-AS1, CEBPG, CEBPZOS,
CELSR3, CEMIP, CENPE, CENPN, CENPP, CENPT, CENPV, CEP104, CEP112, CEP131, CEP170, CEP19, CEP20, CEP290, CEP44, CEP57L1, CEP63, CEP72, CEP89, CEP95, CERS5, CERT1, CFAP20, CFAP298, CFAP298-TCP10L,
CFAP410, CFAP68, CFAP91, CFAP96, CFL1, CFL1P1, CFL2, CFTR, CGGBP1, CHAC1, CHAF1B, CHAMP1, CHCHD3, CHCHD4, CHCHD7, CHD2, CHD3, CHD9, CHERP, CHFR, CHKA, CHLSN, CHM, CHML, CHMP1AP1,
CHMP1B, CHMP3, CHMP4B, CHMP7, CHRAC1, CHRM1-AS1, CHRNB1, CHST15, CHSY1, CHTF18, CIAO2A, CIAO3, CIB2, CIC, CIDECP1, CIMAP1D, CIMIP1, CIMIP5, CIRBP, CITED2, CKAP2L, CKMT2-AS1, CLBA1, CLCN2, CLCN6,
CLCN7, CLDN6, CLEC16A, CLEC4OP, CLIC1, CLIC3, CLK3, CLN3, CLN8, CLN8-AS1, CLOCK, CLP1, CLPB, CLPTM1L, CLPX, CLTB, CLTCL1, CMARR, CMAS, CMC2, CMC4, CMIP, CMKLR1, CMTM6, CNBD2,
CNDP2, CNIH3, CNNM3, CNNM4, CNOT10, CNOT4, CNOT6, CNOT7, CNOT9, CNPY2, CNTD1, CNTN2, CNTRL, CNTROB, COA3, COA5, COA6, COA6-AS1, COG1, COG2, COG5, COL11A2, COL1A1, COL22A1, COL5A3,
COL6A1, COL9A2, COLGALT1, COLQ, COMMD1, COMMD2, COMMD5, COMMD6, COMMD7, COMMD9, COPG1, COPG2, COPS2, COPS4, COPS5, COPS5P2, COPS7B, COPZ1, COQ10A, COQ2, COQ3, COQ4, COQ5, COQ8B, CORO1A,
CORO1C, CORO6, CORO7, CORO7-PAM16, COX11, COX16, COX19, COX20, COX6B2, COX7A2L, CPAMD8, CPE, CPEB2, CPEB2-DT, CPEB4, CPLANE1, CPNE1, CPNE7, CPPED1, CPSF1, CPSF2, CPSF4, CRADD, CRAMP1, CREBBP,
CREBRF, CRTC2, CRY2, CRYGN, CRYZ, CRYZL1, CSE1L, CSE1L-DT, CSF3R, CSKMT, CSNK1D, CSNK2A1, CSNK2A2, CSNK2B, CSPG5, CSPP1, CSRNP2, CST3, CSTB, CSTPP1, CTBS, CTDP1, CTDP1-DT, CTDSP2, CTDSPL,
CTF1, CTNNB1, CTNNBIP1, CTPS1, CTR9, CTRL, CTSA, CTTN, CTTNBP2, CTTNBP2NL, CTU1, CTU2, CTXN1, CUL1, CUL2, CUL4A, CWC15, CWC25, CWC27, CX3CL1, CYB561, CYB561A3, CYB561D1, CYB561D2, CYB5D1,
CYB5R1, CYB5R2, CYBC1, CYC1, CYP20A1, CYP27C1, CYP2C23P, CYP39A1, CYP4F3, CYREN, CYRIB, CYTH1, CYTH2, CYYR1-AS1, CZIB, CZIB-DT, DAAM1, DAGLA, DALRD3, DANCR, DAP3, DAPK2, DAXX, DAZAP2, DBF4,
DBP, DCAF7, DCAF8, DCDC1, DCLRE1B, DCP1A, DCP2, DCPH1, DCTN5, DCUN1D2, DCUN1D3, DDB2, DDHD1, DDHD1-DT, DDIAS, DDIT3, DDX1, DDX17, DDX19B, DDX23, DDX39B, DDX42, DDX5, DDX54, DDX55,
DDX56, DDX59, DDX6, DDX60L, DENND1C, DENND3, DENND3-AS1, DENND4A, DENR, DEPDC1B, DEPDC7, DESI1, DESI2, DFFB, DGAT1, DGAT2, DGAT2-DT, DGCR8, DGKD, DGKE, DGKG, DGKQ, DGKZ, DHCR7, DHRS1,
DHRS4, DHRS4-AS1, DHX16, DHX33, DHX57, DHX9, DIABLO, DIAPH1, DICER1, DICER1-AS1, DIDO1, DIPK1B, DIPK2A, DIRC3, DIS3L, DIS3L-AS1, DISP3, DIXDC1, DKKL1, DLD, DLG1, DLG4, DLGAP2, DLGAP4, DLGAP4-AS1,
DLGAP5, DLST, DMAP1, DMGDH, DMXL2, DNAAF1, DNAAF3, DNAH5, DNAI4, DNAJA2, DNAJA2-DT, DNAJB1, DNAJB11, DNAJB12, DNAJC16, DNAJC17, DNAJC19, DNAJC2, DNAJC21, DNAJC24, DNAJC25, DNAJC25-GNG10, DNAJC28, DNAJC4, DNAJC5,
DNAJC5B, DNAJC8, DNASE1, DNM1, DNM1L, DNM1P33, DNM2, DNMT1, DNPEP, DNPEP-AS1, DNTTIP1, DOCK1, DOCK4, DOCK5, DOCK9, DOHH, DOK4, DONSON, DOP1A, DOP1B, DORIP1, DOT1L, DPAGT1, DPF1, DPF2,
DPH1, DPH2, DPM1, DPP9, DPP9-AS1, DPY19L3, DPY19L3-DT, DPY19L4, DPYD, DRAP1, DRC3, DRC9, DRG2, DROSHA, DSTYK, DTD1, DTL, DTWD1, DUS1L, DUS2, DUS4L, DUSP11, DUSP2, DUSP28, DUSP5,
DUSP6, DUSP8, DUT, DUT-AS1, DUX4, DUX4L18, DXO, DYNC1H1, DYNC1I2, DYNC2I2, DYNLT2B, DYRK1A, DYRK4, DZIP1L, E2F3, E2F4, E4F1, EAF2, ECHDC3, ECI2, ECI2-DT, ECM1, ECPAS, ECSIT, EDC3,
EDC4, EDEM1, EDIL3, EDIL3-DT, EED, EEF1A1P23, EEF1AKMT2, EEF1AKMT3, EEF1D, EEF1E1, EEF2, EEF2K, EEF2KMT, EEIG1, EFCAB7, EFHC1, EFHD2, EFL1, EFNA1, EFNA2, EFNA3, EFNB2, EFR3A, EFR3B, EGFL7,
EGLN2, EGLN3, EHBP1, EHMT1, EIF1AD, EIF2AK3, EIF2AK3-DT, EIF2B1, EIF2D, EIF3A, EIF3B, EIF3E, EIF3F, EIF3J, EIF3J-DT, EIF3M, EIF4A1, EIF4A3, EIF4G2, EIF5B, ELL, ELL2P3, ELMO2, ELOB, ELOC,
ELOVL1, ELOVL5, EMC1-AS1, EMD, EME2, EMG1, EMG1-1, EML2, EML4, EMSY, EMSY-DT, ENG, ENO1, ENO1-AS1, ENPP3, ENPP6, ENSG00000064489, ENSG00000100101, ENSG00000105793, ENSG00000111850, ENSG00000112541, ENSG00000116957, ENSG00000119812, ENSG00000120709, ENSG00000124224,
ENSG00000124593, ENSG00000128438, ENSG00000133961, ENSG00000140650, ENSG00000141979, ENSG00000144785, ENSG00000158169, ENSG00000159239, ENSG00000163156, ENSG00000169093, ENSG00000176124, ENSG00000176222, ENSG00000176912, ENSG00000177822, ENSG00000181222, ENSG00000185168, ENSG00000186184, ENSG00000186854, ENSG00000188002, ENSG00000196295, ENSG00000196741, ENSG00000197912, ENSG00000197943, ENSG00000203761, ENSG00000204060,
ENSG00000205622, ENSG00000213028, ENSG00000214820, ENSG00000215067, ENSG00000215177, ENSG00000215263, ENSG00000215448, ENSG00000215790, ENSG00000215878, ENSG00000217801, ENSG00000219784, ENSG00000221990, ENSG00000223653, ENSG00000223797, ENSG00000224032, ENSG00000224093, ENSG00000224260, ENSG00000224311, ENSG00000224441, ENSG00000224808, ENSG00000225138, ENSG00000225521, ENSG00000225681, ENSG00000225712, ENSG00000225806,
ENSG00000225850, ENSG00000225975, ENSG00000225981, ENSG00000226200, ENSG00000226419, ENSG00000226803, ENSG00000226819, ENSG00000226864, ENSG00000226945, ENSG00000227540, ENSG00000227589, ENSG00000227671, ENSG00000227845, ENSG00000227953, ENSG00000228265, ENSG00000228323, ENSG00000228350, ENSG00000228624, ENSG00000228791, ENSG00000229140, ENSG00000229161, ENSG00000229582, ENSG00000229666, ENSG00000229715, ENSG00000230124,
ENSG00000230138, ENSG00000230157, ENSG00000230337, ENSG00000230415, ENSG00000230418, ENSG00000230530, ENSG00000230658, ENSG00000230914, ENSG00000230955, ENSG00000231188, ENSG00000231304, ENSG00000231340, ENSG00000231770, ENSG00000231840, ENSG00000231937, ENSG00000232057, ENSG00000232352, ENSG00000233058, ENSG00000233255, ENSG00000233268, ENSG00000233357, ENSG00000233396, ENSG00000233483, ENSG00000233613, ENSG00000233674,
ENSG00000233797, ENSG00000233838, ENSG00000234076, ENSG00000234690, ENSG00000234773, ENSG00000234872, ENSG00000235042, ENSG00000235224, ENSG00000235280, ENSG00000235354, ENSG00000235790, ENSG00000235811, ENSG00000236269, ENSG00000236549, ENSG00000237298, ENSG00000237317, ENSG00000237436, ENSG00000237661, ENSG00000237854, ENSG00000238123, ENSG00000238166, ENSG00000239899, ENSG00000239911, ENSG00000240875, ENSG00000240992,
ENSG00000241673, ENSG00000242242, ENSG00000242293, ENSG00000242849, ENSG00000243024, ENSG00000243243, ENSG00000243345, ENSG00000244559, ENSG00000244560, ENSG00000244879, ENSG00000245281, ENSG00000245322, ENSG00000245910, ENSG00000245958, ENSG00000246263, ENSG00000246323, ENSG00000246889, ENSG00000248121, ENSG00000248245, ENSG00000248925, ENSG00000249240, ENSG00000249650, ENSG00000249673, ENSG00000249744, ENSG00000249779,
ENSG00000250159, ENSG00000250222, ENSG00000250264, ENSG00000250299, ENSG00000250319, ENSG00000250629, ENSG00000251161, ENSG00000251445, ENSG00000251604, ENSG00000253133, ENSG00000253395, ENSG00000253415, ENSG00000253582, ENSG00000253603, ENSG00000253669, ENSG00000253720, ENSG00000254131, ENSG00000254182, ENSG00000254198, ENSG00000254275, ENSG00000254732, ENSG00000254811, ENSG00000255073, ENSG00000255139, ENSG00000255198,
ENSG00000255200, ENSG00000255234, ENSG00000255236, ENSG00000255432, ENSG00000255508, ENSG00000255513, ENSG00000255872, ENSG00000256007, ENSG00000256028, ENSG00000256825, ENSG00000256861, ENSG00000256937, ENSG00000256966, ENSG00000257135, ENSG00000257155, ENSG00000257292, ENSG00000257327, ENSG00000257405, ENSG00000257433, ENSG00000257921, ENSG00000258048, ENSG00000258120, ENSG00000258186, ENSG00000258465, ENSG00000258544,
ENSG00000258633, ENSG00000258657, ENSG00000258677, ENSG00000258748, ENSG00000258856, ENSG00000258881, ENSG00000258924, ENSG00000258957, ENSG00000258999, ENSG00000259066, ENSG00000259157, ENSG00000259349, ENSG00000259467, ENSG00000259522, ENSG00000259572, ENSG00000259589, ENSG00000259709, ENSG00000259784, ENSG00000259788, ENSG00000259910, ENSG00000259943, ENSG00000260051, ENSG00000260081, ENSG00000260184, ENSG00000260213,
ENSG00000260274, ENSG00000260342, ENSG00000260352, ENSG00000260455, ENSG00000260498, ENSG00000260519, ENSG00000260565, ENSG00000260836, ENSG00000260874, ENSG00000260927, ENSG00000261029, ENSG00000261202, ENSG00000261303, ENSG00000261317, ENSG00000261416, ENSG00000261420, ENSG00000261423, ENSG00000261553, ENSG00000261575, ENSG00000261595, ENSG00000261691, ENSG00000261810, ENSG00000262099, ENSG00000262481, ENSG00000262660,
ENSG00000262959, ENSG00000263020, ENSG00000263435, ENSG00000264070, ENSG00000264187, ENSG00000264341, ENSG00000264860, ENSG00000264920, ENSG00000265008, ENSG00000265028, ENSG00000265125, ENSG00000265257, ENSG00000265818, ENSG00000266441, ENSG00000266575, ENSG00000266904, ENSG00000266933, ENSG00000267001, ENSG00000267005, ENSG00000267059, ENSG00000267162, ENSG00000267191, ENSG00000267261, ENSG00000267278, ENSG00000267314,
ENSG00000267395, ENSG00000267432, ENSG00000267676, ENSG00000267740, ENSG00000267765, ENSG00000267827, ENSG00000267852, ENSG00000267905, ENSG00000267952, ENSG00000268543, ENSG00000268790, ENSG00000268858, ENSG00000268869, ENSG00000269107, ENSG00000269139, ENSG00000269388, ENSG00000269533, ENSG00000269749, ENSG00000269859, ENSG00000269921, ENSG00000270024, ENSG00000270555, ENSG00000270604, ENSG00000270874, ENSG00000271040,
ENSG00000271101, ENSG00000271380, ENSG00000271578, ENSG00000271596, ENSG00000271855, ENSG00000271918, ENSG00000272086, ENSG00000272145, ENSG00000272192, ENSG00000272384, ENSG00000272657, ENSG00000272662, ENSG00000272663, ENSG00000272679, ENSG00000272692, ENSG00000272693, ENSG00000272741, ENSG00000272822, ENSG00000272896, ENSG00000272916, ENSG00000272921, ENSG00000273004, ENSG00000273015, ENSG00000273046, ENSG00000273155,
ENSG00000273184, ENSG00000273249, ENSG00000273345, ENSG00000273812, ENSG00000274430, ENSG00000274760, ENSG00000274922, ENSG00000275437, ENSG00000275559, ENSG00000275645, ENSG00000275948, ENSG00000276089, ENSG00000276784, ENSG00000277013, ENSG00000277108, ENSG00000277142, ENSG00000277599, ENSG00000277782, ENSG00000278013, ENSG00000278020, ENSG00000278050, ENSG00000278144, ENSG00000278995, ENSG00000279048, ENSG00000279095,
ENSG00000279140, ENSG00000279243, ENSG00000279257, ENSG00000279259, ENSG00000279311, ENSG00000279363, ENSG00000279422, ENSG00000279450, ENSG00000279473, ENSG00000279528, ENSG00000279601, ENSG00000279613, ENSG00000279799, ENSG00000279811, ENSG00000279865, ENSG00000279901, ENSG00000280046, ENSG00000280053, ENSG00000280200, ENSG00000280247, ENSG00000280303, ENSG00000280338, ENSG00000280426, ENSG00000280440, ENSG00000281010,
ENSG00000281359, ENSG00000281527, ENSG00000282988, ENSG00000282996, ENSG00000283143, ENSG00000283201, ENSG00000283245, ENSG00000283411, ENSG00000283635, ENTPD1-AS1, ENTPD2, ENTPD5, ENY2, EOLA1, EOLA1-DT, EP400, EPAS1, EPB41L1, EPC2, EPCAM, EPHA1, EPHB2, EPN1, EPS8, ERC1,
ERCC6L2, ERCC6L2-AS1, ERI1, ERI2, ERICH1, ERLIN1, ERN1, ERP29, ERP44, ERVK3-1, ESCO1, ESF1, ESPN, ESR2, ESRP2, ESRRA, ESRRB, ESYT1, ETHE1, ETV2, ETV5, EVI5L, EVL, EWSR1, EXD2,
EXD3, EXO1, EXOC3, EXOC4, EXOC6B, EXOC7, EXOSC3, EXOSC6, EXOSC9, EXPH5, EXTL3, EYA2, EZH1, EZH2, EZR, F2RL1, FAABTP, FAAP100, FAAP20, FAAP24, FABP5, FADS2, FAF1, FALEC, FAM110A,
FAM120A, FAM120AOS, FAM120C, FAM133GP, FAM13B, FAM13C, FAM156A, FAM162A, FAM168A, FAM181B, FAM193A, FAM20B, FAM219B, FAM222A, FAM222B, FAM227A, FAM227B, FAM228B, FAM241B, FAM24B, FAM32A, FAM3A, FAM3C, FAM43A, FAM50B,
FAM76A, FAM86B3P, FAM86C1P, FAM86C2P, FAM86DP, FAM86FP, FAN1, FANCA, FANCD2, FANCI, FARP2, FARS2, FARSB, FAU, FBH1, FBLN1, FBN3, FBRS, FBXL12, FBXL13, FBXL14, FBXL19, FBXL19-AS1, FBXL2, FBXL3,
FBXL5, FBXL8, FBXO11, FBXO15, FBXO22, FBXO3, FBXO31, FBXO33, FBXO4, FBXO46, FBXO8, FBXO9, FBXW2, FBXW5, FBXW8, FCHO1, FCHSD2, FCSK, FDPS, FDXR, FEM1A, FEM1B, FEN1, FEZ2, FGD5-AS1,
FGD6, FGFR1, FGFR1OP2, FGFR3, FGFR4, FHOD1, FICD, FIGNL1, FIRRM, FIS1, FIZ1, FKBP15, FKBP1B, FKBP2, FKBP3, FKBP5, FLCN, FLI1, FLJ33534, FLNA, FLNB, FLYWCH1, FMC1, FMC1-LUC7L2, FNBP4,
FNDC11, FNTA, FOLR1, FOS, FOSL1, FOSL2, FOXJ3, FOXK2, FOXN4, FOXO3, FOXP1, FOXP2, FPGS, FRA10AC1, FRAT1, FRAT2, FRMD6, FRMD6-AS1, FRS3, FSCN2, FSD1, FSIP1, FSTL3, FTCD, FTO,
FUBP3, FUS, FXYD5, FYCO1, FZD10, FZD10-AS1, FZD5, FZD9, G6PD, GABARAP, GABBR1, GABPB1, GABPB2, GABRE, GACAT3, GADD45A, GADD45B, GAL, GAL3ST1, GAL3ST3, GALE, GALK1, GALK2, GALNT10, GALT,
GAN, GANAB, GANC, GAPDH, GARNL3, GARS1, GAS5, GAS7, GATAD1, GATAD2A, GATC, GCDH, GCNT1, GCNT2, GDF15, GDF7, GDF9, GDPD5, GEMIN5, GEMIN6, GEMIN7, GET3, GET4, GFAP, GFER,
GFM2, GFPT1, GFUS, GGACT, GGH, GGNBP2, GGPS1, GGTA1, GHDC, GHITM, GID8, GINS4, GIPC1, GIT1, GJB1, GLG1, GLOD4, GLRX5, GLTP, GLUD1, GLUD1P3, GM2A, GMCL1, GMEB2, GMNN,
GMPR2, GNAI2, GNAI2P2, GNAS, GNAZ, GNB1, GNB1-DT, GNB2, GNE, GNL1, GNPDA2, GNPNAT1, GNS, GOLGA1, GOLGA3, GOLGA5, GOLGA8B, GOLGB1, GOLM2, GOLPH3, GP2, GP6, GPANK1, GPAT4, GPATCH2,
GPATCH2L, GPATCH8, GPBP1, GPBP1L1, GPHN, GPKOW, GPR108, GPR137, GPR157, GPRIN2, GPS1, GPT2, GPX1, GPX2, GRAMD1A, GRHL3, GRIPAP1, GRK4, GRM4, GRPEL1, GRPEL2, GSDMA, GSEC, GSK3A, GSN,
GSPT1, GSS, GSTCD, GSTK1, GSTZ1, GTF2F2P2, GTF2H3, GTF2H4, GTF2I, GTF2IP12, GTF2IRD1P1, GTF3C2, GTF3C2-AS2, GTF3C3, GTPBP2, GTPBP3, GTPBP4, GTPBP6, GUCD1, GUSBP11, H1-10, H1-4, H1-9P, H2AC21, H2AC7,
H2AZ1, H3-3B, H3C9P, HABP4, HAGHL, HAP1, HARBI1, HARS1, HARS2, HAS2-AS1, HAS3, HAUS3, HAUS4, HAUS5, HAUS5-DT, HAUS6, HAUS7, HAUS8, HBP1, HBS1L, HCG18, HCP5, HDAC1, HDAC11, HDAC11-AS1,
HDAC2, HDAC3, HDAC4, HDAC6, HDDC3, HDGF, HDGFL1, HDGFL2, HDGFL3, HDHD3, HDIP1, HDLBP, HEBP1, HEBP2, HECTD4, HELB, HEMK1, HENMT1, HES3, HES7, HEXD, HEY1, HGH1, HIBADH, HID1,
HIKESHI, HILPDA, HILPDA-AS1, HINT1, HIP1, HIPK3, HIRA, HIRIP3, HJV, HLA-DPB1, HLA-E, HLTF, HM13, HMBOX1, HMG20B, HMGB1, HMGCL, HMGCR, HMGXB3, HMOX2, HNF4A-AS1, HNF4G, HNRNPA0, HNRNPA1, HNRNPA2B1,
HNRNPA3, HNRNPAB, HNRNPF, HNRNPKP3, HNRNPL, HNRNPU, HOMER2, HOMEZ, HOOK2, HOXA10, HOXB13, HOXC4, HOXC6, HOXC9, HPCAL1, HPN, HPRT1, HPS1, HPS3, HR, HSD11B1L, HSD11B2, HSD17B10, HSD17B8, HSD52,
HSDL1, HSP90AA1, HSP90B1, HSPA13, HSPA1B, HSPA2-AS1, HSPA8, HSPB6, HSPBP1, HSPD1, HSPE1, HSPE1-MOB4, HSPG2, HSPH1, HTATSF1, HTD2, HTR7P1, HTT, HTT-AS, HYAL1, HYAL2, HYCC2, IARS1, IARS2, IBA57-DT,
ICAM3, IDE, IDH3A, IDI1, IER2, IER5, IFFO2, IFRD2, IFT140, IFT172, IFT38, IFT43, IFT52, IFT56, IFT81, IGF1R, IGFN1, IGHMBP2, IGSF11, IGSF22, IGSF8, IK, IKBKB, IKBKB-DT, IKBKE,
IKZF5, IL18, IL1R1, IL23A, IL24, IL5, IL6ST, IL6ST-DT, ILK, IMMP2L, IMMT, IMP3, IMPA2, INAFM1, INCA1, INF2, ING1, ING3, ING5, INO80B, INO80B-WBP1, INO80E, INPP5A, INPP5B, INPP5F,
INPPL1, INTS1, INTS12, INTS13, INTS14, INTS4, INTS5, INTS6, INTS6-AS1, INTS9, INVS, IP6K2, IPO4, IPPK, IQCB1, IQCH, IQCK, IQSEC1, IQSEC2, IQSEC3, IQUB, IREB2, IRF1, IRF2BP2, IRF3,
IRF8, IRX3, ISCA2, ISG20, ISL2, ISOC1, ISOC2, IST1, ITGA3, ITGA5, ITGA9-AS1, ITGB3BP, ITIH1, ITPKA, ITPR1, ITPR1-DT, IVD, IVNS1ABP, IZUMO4, JADE1, JAG2, JKAMP, JMJD4, JMJD7, JMJD7-PLA2G4B,
JOSD2, JPH3, JPT2, JPX, JRK, JUND, KANSL1, KANSL1-AS1, KANSL2, KAT6B, KATNAL2, KATNB1, KAZALD1, KAZALD1-DT, KBTBD11-OT1, KBTBD4, KBTBD6, KBTBD6-DT, KBTBD7, KCMF1, KCNAB2, KCNIP2-AS1, KCNJ5-AS1, KCNK1, KCNK10
